Relations of Homo sapiens MEGF9 in curated interaction databases, through Pathway Commons

MEGF9 interacts with DPP9 (BioGRID) [PMID 33961781]; DYRK1A (IntAct) [PMID 35914814]; LGALS1 (BioGRID) [PMID 33961781]; MYH4 (BioGRID) [PMID 33961781]; TCAF2 (BioGRID) [PMID 33961781].